Relations of Homo sapiens TRIM67 in curated interaction databases, through Pathway Commons (part 3 of 6)

TRIM67 interacts with GSTM3 (BioGRID) [PMID 36215168]; GSTO1 (BioGRID) [PMID 36215168]; GSTP1 (BioGRID) [PMID 36215168]; GSTT1 (BioGRID) [PMID 36215168]; GSTZ1 (BioGRID) [PMID 36215168]; GTF2E1 (BioGRID) [PMID 36215168]; GTF2E2 (BioGRID) [PMID 36215168]; GTF2F1 (BioGRID) [PMID 36215168]; GTF2F2 (BioGRID) [PMID 36215168]; GTF2H1 (BioGRID) [PMID 36215168]; GTF2I (BioGRID) [PMID 36215168]; GTF3C1 (BioGRID) [PMID 36215168]; GTF3C2 (BioGRID) [PMID 36215168]; GTF3C3 (BioGRID) [PMID 36215168]; GTF3C4 (BioGRID) [PMID 36215168]; GTF3C5 (BioGRID) [PMID 36215168]; GTPBP1 (BioGRID) [PMID 36215168]; GTPBP10 (BioGRID) [PMID 36215168]; GTPBP4 (BioGRID) [PMID 36215168]; GUF1 (BioGRID) [PMID 36215168]; GUK1 (BioGRID) [PMID 36215168]; GUSB (BioGRID) [PMID 36215168]; GXYLT1 (BioGRID) [PMID 36215168]; GYS1 (BioGRID) [PMID 36215168]; H1-0 (BioGRID) [PMID 36215168].
TRIM67 interacts with H1-10 (BioGRID) [PMID 36215168]; H1-2 (BioGRID) [PMID 36215168]; H1-4 (BioGRID) [PMID 36215168]; H1-5 (BioGRID) [PMID 36215168]; H2AC1 (BioGRID) [PMID 36215168]; H2AC11 (BioGRID) [PMID 36215168]; H2AC12 (BioGRID) [PMID 36215168]; H2AC13 (BioGRID) [PMID 36215168]; H2AC14 (BioGRID) [PMID 36215168]; H2AC15 (BioGRID) [PMID 36215168]; H2AC16 (BioGRID) [PMID 36215168]; H2AC17 (BioGRID) [PMID 36215168]; H2AC18 (BioGRID) [PMID 36215168]; H2AC19 (BioGRID) [PMID 36215168]; H2AC20 (BioGRID) [PMID 36215168]; H2AC25 (BioGRID) [PMID 36215168]; H2AC4 (BioGRID) [PMID 36215168]; H2AC6 (BioGRID) [PMID 36215168]; H2AC7 (BioGRID) [PMID 36215168]; H2AC8 (BioGRID) [PMID 36215168]; H2AJ (BioGRID) [PMID 36215168]; H2AX (BioGRID) [PMID 36215168]; H2AZ1 (BioGRID) [PMID 36215168]; H2AZ2 (BioGRID) [PMID 36215168]; H2BC1 (BioGRID) [PMID 36215168].
TRIM67 interacts with H2BC11 (BioGRID) [PMID 36215168]; H2BC12 (BioGRID) [PMID 36215168]; H2BC12L (BioGRID) [PMID 36215168]; H2BC13 (BioGRID) [PMID 36215168]; H2BC14 (BioGRID) [PMID 36215168]; H2BC15 (BioGRID) [PMID 36215168]; H2BC17 (BioGRID) [PMID 36215168]; H2BC18 (BioGRID) [PMID 36215168]; H2BC21 (BioGRID) [PMID 36215168]; H2BC26 (BioGRID) [PMID 36215168]; H2BC3 (BioGRID) [PMID 36215168]; H2BC5 (BioGRID) [PMID 36215168]; H2BC9 (BioGRID) [PMID 36215168]; H3-3A (BioGRID) [PMID 36215168]; H3-3B (BioGRID) [PMID 36215168]; H3-4 (BioGRID) [PMID 36215168]; H3-5 (BioGRID) [PMID 36215168]; H3C1 (BioGRID) [PMID 36215168]; H3C10 (BioGRID) [PMID 36215168]; H3C11 (BioGRID) [PMID 36215168]; H3C12 (BioGRID) [PMID 36215168]; H3C13 (BioGRID) [PMID 36215168]; H3C14 (BioGRID) [PMID 36215168]; H3C15 (BioGRID) [PMID 36215168]; H3C2 (BioGRID) [PMID 36215168].
TRIM67 interacts with H3C3 (BioGRID) [PMID 36215168]; H3C4 (BioGRID) [PMID 36215168]; H3C6 (BioGRID) [PMID 36215168]; H3C7 (BioGRID) [PMID 36215168]; H3C8 (BioGRID) [PMID 36215168]; H4C1 (BioGRID) [PMID 36215168]; H4C11 (BioGRID) [PMID 36215168]; H4C12 (BioGRID) [PMID 36215168]; H4C13 (BioGRID) [PMID 36215168]; H4C14 (BioGRID) [PMID 36215168]; H4C15 (BioGRID) [PMID 36215168]; H4C16 (BioGRID) [PMID 36215168]; H4C2 (BioGRID) [PMID 36215168]; H4C3 (BioGRID) [PMID 36215168]; H4C4 (BioGRID) [PMID 36215168]; H4C5 (BioGRID) [PMID 36215168]; H4C6 (BioGRID) [PMID 36215168]; H4C8 (BioGRID) [PMID 36215168]; H4C9 (BioGRID) [PMID 36215168]; H6PD (BioGRID) [PMID 36215168]; HABP4 (BioGRID) [PMID 36215168]; HACD3 (BioGRID) [PMID 36215168]; HACL1 (BioGRID) [PMID 36215168]; HADH (BioGRID) [PMID 36215168]; HADHA (BioGRID) [PMID 36215168].
TRIM67 interacts with HADHB (BioGRID) [PMID 36215168]; HAGH (BioGRID) [PMID 36215168]; HARS1 (BioGRID) [PMID 36215168]; HARS2 (BioGRID) [PMID 36215168]; HAT1 (BioGRID) [PMID 36215168]; HAUS6 (BioGRID) [PMID 36215168]; HBS1L (BioGRID) [PMID 36215168]; HCCS (BioGRID) [PMID 36215168]; HCFC1 (BioGRID) [PMID 36215168]; HDAC1 (BioGRID) [PMID 36215168]; HDAC2 (BioGRID) [PMID 36215168]; HDAC3 (BioGRID) [PMID 36215168]; HDAC6 (BioGRID) [PMID 36215168]; HDAC7 (BioGRID) [PMID 36215168]; HDGF (BioGRID) [PMID 36215168]; HDGFL2 (BioGRID) [PMID 36215168]; HDHD2 (BioGRID) [PMID 36215168]; HDHD5 (BioGRID) [PMID 36215168]; HDLBP (BioGRID) [PMID 36215168]; HEATR1 (BioGRID) [PMID 36215168]; HEATR3 (BioGRID) [PMID 36215168]; HEATR5A (BioGRID) [PMID 36215168]; HEATR5B (BioGRID) [PMID 36215168]; HEATR6 (BioGRID) [PMID 36215168]; HEBP1 (BioGRID) [PMID 36215168].
TRIM67 interacts with HECTD1 (BioGRID) [PMID 36215168]; HECTD3 (BioGRID) [PMID 36215168]; HELLS (BioGRID) [PMID 36215168]; HEPACAM (BioGRID) [PMID 36215168]; HERC1 (BioGRID) [PMID 36215168]; HERC2 (BioGRID) [PMID 36215168]; HERC4 (BioGRID) [PMID 36215168]; HEXA (BioGRID) [PMID 36215168]; HEXB (BioGRID) [PMID 36215168]; HEXIM1 (BioGRID) [PMID 36215168]; HGH1 (BioGRID) [PMID 36215168]; HGS (BioGRID) [PMID 36215168]; HHIP (BioGRID) [PMID 36215168]; HIBADH (BioGRID) [PMID 36215168]; HIBCH (BioGRID) [PMID 36215168]; HINT1 (BioGRID) [PMID 36215168]; HINT2 (BioGRID) [PMID 36215168]; HIP1 (BioGRID) [PMID 36215168]; HIP1R (BioGRID) [PMID 36215168]; HIRIP3 (BioGRID) [PMID 36215168]; HJURP (BioGRID) [PMID 36215168]; HK1 (BioGRID) [PMID 36215168]; HK2 (BioGRID) [PMID 36215168]; HLA-A (BioGRID) [PMID 36215168]; HLA-B (BioGRID) [PMID 36215168].
TRIM67 interacts with HLA-C (BioGRID) [PMID 36215168]; HLA-H (BioGRID) [PMID 36215168]; HLTF (BioGRID) [PMID 36215168]; HM13 (BioGRID) [PMID 36215168]; HMBS (BioGRID) [PMID 36215168]; HMGA1 (BioGRID) [PMID 36215168]; HMGA2 (BioGRID) [PMID 36215168]; HMGB1 (BioGRID) [PMID 36215168]; HMGB2 (BioGRID) [PMID 36215168]; HMGB3 (BioGRID) [PMID 36215168]; HMGCL (BioGRID) [PMID 36215168]; HMGCR (BioGRID) [PMID 36215168]; HMGCS1 (BioGRID) [PMID 36215168]; HMGN1 (BioGRID) [PMID 36215168]; HMGN2 (BioGRID) [PMID 36215168]; HMGN4 (BioGRID) [PMID 36215168]; HMMR (BioGRID) [PMID 36215168]; HMOX2 (BioGRID) [PMID 36215168]; HNRNPA0 (BioGRID) [PMID 36215168]; HNRNPA1 (BioGRID) [PMID 36215168]; HNRNPA1L2 (BioGRID) [PMID 36215168]; HNRNPA2B1 (BioGRID) [PMID 36215168]; HNRNPA3 (BioGRID) [PMID 36215168]; HNRNPAB (BioGRID) [PMID 36215168]; HNRNPC (BioGRID) [PMID 36215168].
TRIM67 interacts with HNRNPD (BioGRID) [PMID 36215168]; HNRNPDL (BioGRID) [PMID 36215168]; HNRNPF (BioGRID) [PMID 36215168]; HNRNPH1 (BioGRID) [PMID 36215168]; HNRNPH2 (BioGRID) [PMID 36215168]; HNRNPH3 (BioGRID) [PMID 36215168]; HNRNPK (BioGRID) [PMID 36215168]; HNRNPL (BioGRID) [PMID 36215168]; HNRNPLL (BioGRID) [PMID 36215168]; HNRNPM (BioGRID) [PMID 36215168]; HNRNPR (BioGRID) [PMID 36215168]; HNRNPU (BioGRID) [PMID 36215168]; HNRNPUL1 (BioGRID) [PMID 36215168]; HNRNPUL2 (BioGRID) [PMID 36215168]; HNRNPUL2-BSCL2 (BioGRID) [PMID 36215168]; HOMER3 (BioGRID) [PMID 36215168]; HOOK3 (BioGRID) [PMID 36215168]; HOXA3 (BioGRID) [PMID 36215168]; HP1BP3 (BioGRID) [PMID 36215168]; HPCAL1 (BioGRID) [PMID 36215168]; HPF1 (BioGRID) [PMID 36215168]; HPRT1 (BioGRID) [PMID 36215168]; HRNR (BioGRID) [PMID 36215168]; HS1BP3 (BioGRID) [PMID 36215168]; HS2ST1 (BioGRID) [PMID 36215168].
TRIM67 interacts with HSD17B10 (BioGRID) [PMID 36215168]; HSD17B11 (BioGRID) [PMID 36215168]; HSD17B12 (BioGRID) [PMID 36215168]; HSD17B4 (BioGRID) [PMID 36215168]; HSD17B7 (BioGRID) [PMID 36215168]; HSDL1 (BioGRID) [PMID 36215168]; HSDL2 (BioGRID) [PMID 36215168]; HSF1 (BioGRID) [PMID 36215168]; HSP90AA1 (BioGRID) [PMID 36215168]; HSP90AB1 (BioGRID) [PMID 36215168]; HSP90AB2P (BioGRID) [PMID 36215168]; HSP90B1 (BioGRID) [PMID 36215168]; HSPA12A (BioGRID) [PMID 36215168]; HSPA13 (BioGRID) [PMID 36215168]; HSPA14 (BioGRID) [PMID 36215168]; HSPA1A (BioGRID) [PMID 36215168]; HSPA1B (BioGRID) [PMID 36215168]; HSPA2 (BioGRID) [PMID 36215168]; HSPA4 (BioGRID) [PMID 36215168]; HSPA4L (BioGRID) [PMID 36215168]; HSPA5 (BioGRID) [PMID 36215168]; HSPA6 (BioGRID) [PMID 36215168]; HSPA7 (BioGRID) [PMID 36215168]; HSPA8 (BioGRID) [PMID 36215168]; HSPA9 (BioGRID) [PMID 36215168].
TRIM67 interacts with HSPB1 (BioGRID) [PMID 36215168]; HSPBP1 (BioGRID) [PMID 36215168]; HSPD1 (BioGRID) [PMID 36215168]; HSPE1 (BioGRID) [PMID 36215168]; HSPE1-MOB4 (BioGRID) [PMID 36215168]; HSPH1 (BioGRID) [PMID 36215168]; HTATSF1 (BioGRID) [PMID 36215168]; HTRA1 (BioGRID) [PMID 36215168]; HTRA2 (BioGRID) [PMID 36215168]; HTT (BioGRID) [PMID 36215168]; HUWE1 (BioGRID) [PMID 36215168]; HYOU1 (BioGRID) [PMID 36215168]; IAH1 (BioGRID) [PMID 36215168]; IARS1 (BioGRID) [PMID 36215168]; IARS2 (BioGRID) [PMID 36215168]; IBA57 (BioGRID) [PMID 36215168]; ICAM1 (BioGRID) [PMID 36215168]; IDE (BioGRID) [PMID 36215168]; IDH1 (BioGRID) [PMID 36215168]; IDH2 (BioGRID) [PMID 36215168]; IDH3A (BioGRID) [PMID 36215168]; IDH3B (BioGRID) [PMID 36215168]; IDH3G (BioGRID) [PMID 36215168]; IDI1 (BioGRID) [PMID 36215168]; IDUA (BioGRID) [PMID 36215168].
TRIM67 interacts with IFI16 (BioGRID) [PMID 36215168]; IFI35 (BioGRID) [PMID 36215168]; IFIT1 (BioGRID) [PMID 36215168]; IFIT2 (BioGRID) [PMID 36215168]; IFIT3 (BioGRID) [PMID 36215168]; IFIT5 (BioGRID) [PMID 36215168]; IFRD1 (BioGRID) [PMID 36215168]; IFT25 (BioGRID) [PMID 36215168]; IFT74 (BioGRID) [PMID 36215168]; IFT81 (BioGRID) [PMID 36215168]; IGF2BP2 (BioGRID) [PMID 36215168]; IGF2BP3 (BioGRID) [PMID 36215168]; IGF2R (BioGRID) [PMID 36215168]; IGFBP7 (BioGRID) [PMID 36215168]; IGHMBP2 (BioGRID) [PMID 36215168]; IGLC1 (BioGRID) [PMID 36215168]; IGLL5 (BioGRID) [PMID 36215168]; IGSF8 (BioGRID) [PMID 36215168]; IK (BioGRID) [PMID 36215168]; IKBIP (BioGRID) [PMID 36215168]; IKBKB (BioGRID) [PMID 36215168]; IL1RAP (BioGRID) [PMID 36215168]; ILF2 (BioGRID) [PMID 36215168]; ILF3 (BioGRID) [PMID 36215168]; ILK (BioGRID) [PMID 36215168].
TRIM67 interacts with ILKAP (BioGRID) [PMID 36215168]; ILVBL (BioGRID) [PMID 36215168]; IMMT (BioGRID) [PMID 36215168]; IMPA1 (BioGRID) [PMID 36215168]; IMPDH1 (BioGRID) [PMID 36215168]; IMPDH2 (BioGRID) [PMID 36215168]; INCENP (BioGRID) [PMID 36215168]; INF2 (BioGRID) [PMID 36215168]; INPP1 (BioGRID) [PMID 36215168]; INPP4A (BioGRID) [PMID 36215168]; INPP5A (BioGRID) [PMID 36215168]; INPP5B (BioGRID) [PMID 36215168]; INPP5F (BioGRID) [PMID 36215168]; INPPL1 (BioGRID) [PMID 36215168]; INTS1 (BioGRID) [PMID 36215168]; INTS13 (BioGRID) [PMID 36215168]; INTS14 (BioGRID) [PMID 36215168]; INTS2 (BioGRID) [PMID 36215168]; INTS3 (BioGRID) [PMID 36215168]; INTS4 (BioGRID) [PMID 36215168]; INTS5 (BioGRID) [PMID 36215168]; INTS6 (BioGRID) [PMID 36215168]; INTS7 (BioGRID) [PMID 36215168]; INTS8 (BioGRID) [PMID 36215168]; INTS9 (BioGRID) [PMID 36215168].
TRIM67 interacts with IPO11 (BioGRID) [PMID 36215168]; IPO13 (BioGRID) [PMID 36215168]; IPO4 (BioGRID) [PMID 36215168]; IPO5 (BioGRID) [PMID 36215168]; IPO7 (BioGRID) [PMID 36215168]; IPO8 (BioGRID) [PMID 36215168]; IPO9 (BioGRID) [PMID 36215168]; IQGAP1 (BioGRID) [PMID 36215168]; IQGAP2 (BioGRID) [PMID 36215168]; IQGAP3 (BioGRID) [PMID 36215168]; IQSEC1 (BioGRID) [PMID 36215168]; IRAK1 (BioGRID) [PMID 36215168]; IRF2BPL (BioGRID) [PMID 36215168]; IRF3 (BioGRID) [PMID 36215168]; IRGQ (BioGRID) [PMID 36215168]; ISG15 (BioGRID) [PMID 36215168]; ISOC1 (BioGRID) [PMID 36215168]; ISOC2 (BioGRID) [PMID 36215168]; IST1 (BioGRID) [PMID 36215168]; ISY1 (BioGRID) [PMID 36215168]; ISYNA1 (BioGRID) [PMID 36215168]; ITCH (BioGRID) [PMID 36215168]; ITFG1 (BioGRID) [PMID 36215168]; ITGA2 (BioGRID) [PMID 36215168]; ITGA3 (BioGRID) [PMID 36215168].
TRIM67 interacts with ITGA5 (BioGRID) [PMID 36215168]; ITGA6 (BioGRID) [PMID 36215168]; ITGA7 (BioGRID) [PMID 36215168]; ITGAV (BioGRID) [PMID 36215168]; ITGB1 (BioGRID) [PMID 36215168]; ITGB5 (BioGRID) [PMID 36215168]; ITGB8 (BioGRID) [PMID 36215168]; ITPA (BioGRID) [PMID 36215168]; ITPK1 (BioGRID) [PMID 36215168]; ITPKB (BioGRID) [PMID 36215168]; ITPR2 (BioGRID) [PMID 36215168]; ITPR3 (BioGRID) [PMID 36215168]; ITPRID2 (BioGRID) [PMID 36215168]; ITPRIP (BioGRID) [PMID 36215168]; ITSN1 (BioGRID) [PMID 36215168]; IVD (BioGRID) [PMID 36215168]; IVNS1ABP (BioGRID) [PMID 36215168]; IWS1 (BioGRID) [PMID 36215168]; JAG1 (BioGRID) [PMID 36215168]; JAK1 (BioGRID) [PMID 36215168]; JMJD6 (BioGRID) [PMID 36215168]; JUP (BioGRID) [PMID 36215168]; KALRN (BioGRID) [PMID 36215168]; KANK1 (BioGRID) [PMID 36215168]; KANK2 (BioGRID) [PMID 36215168].
TRIM67 interacts with KARS1 (BioGRID) [PMID 36215168]; KAT7 (BioGRID) [PMID 36215168]; KATNAL1 (BioGRID) [PMID 36215168]; KATNAL2 (BioGRID) [PMID 36215168]; KBTBD2 (BioGRID) [PMID 36215168]; KCMF1 (BioGRID) [PMID 36215168]; KCNK1 (BioGRID) [PMID 36215168]; KCTD12 (BioGRID) [PMID 36215168]; KCTD5 (BioGRID) [PMID 36215168]; KDM1A (BioGRID) [PMID 36215168]; KDM2A (BioGRID) [PMID 36215168]; KDM3B (BioGRID) [PMID 36215168]; KDM4A (BioGRID) [PMID 36215168]; KDM5C (BioGRID) [PMID 36215168]; KDSR (BioGRID) [PMID 36215168]; KEAP1 (BioGRID) [PMID 36215168]; KGD4 (BioGRID) [PMID 36215168]; KHDRBS1 (BioGRID) [PMID 36215168]; KHDRBS3 (BioGRID) [PMID 36215168]; KHSRP (BioGRID) [PMID 36215168]; KIAA0319L (BioGRID) [PMID 36215168]; KIAA2013 (BioGRID) [PMID 36215168]; KIDINS220 (BioGRID) [PMID 36215168]; KIF11 (BioGRID) [PMID 36215168]; KIF13A (BioGRID) [PMID 36215168].
TRIM67 interacts with KIF13B (BioGRID) [PMID 36215168]; KIF15 (BioGRID) [PMID 36215168]; KIF1A (BioGRID) [PMID 33378226, 36215168]; KIF1B (BioGRID) [PMID 36215168]; KIF20A (BioGRID) [PMID 36215168]; KIF20B (BioGRID) [PMID 36215168]; KIF21A (BioGRID) [PMID 36215168]; KIF22 (BioGRID) [PMID 36215168]; KIF23 (BioGRID) [PMID 36215168]; KIF2A (BioGRID) [PMID 36215168]; KIF2C (BioGRID) [PMID 36215168]; KIF3A (BioGRID) [PMID 36215168]; KIF3B (BioGRID) [PMID 36215168]; KIF4A (BioGRID) [PMID 36215168]; KIF4B (BioGRID) [PMID 36215168]; KIF5A (BioGRID) [PMID 36215168]; KIF5B (BioGRID) [PMID 36215168]; KIF5C (BioGRID) [PMID 36215168]; KIFAP3 (BioGRID) [PMID 36215168]; KIFBP (BioGRID) [PMID 36215168]; KIFC1 (BioGRID) [PMID 36215168]; KLC1 (BioGRID) [PMID 36215168]; KLC2 (BioGRID) [PMID 36215168]; KLC4 (BioGRID) [PMID 36215168]; KLHDC4 (BioGRID) [PMID 36215168].
TRIM67 interacts with KLHL13 (BioGRID) [PMID 36215168]; KLHL22 (BioGRID) [PMID 36215168]; KMT2A (BioGRID) [PMID 36215168]; KNTC1 (BioGRID) [PMID 36215168]; KPNA1 (BioGRID) [PMID 36215168]; KPNA2 (BioGRID) [PMID 36215168]; KPNA3 (BioGRID) [PMID 36215168]; KPNA4 (BioGRID) [PMID 36215168]; KPNA5 (BioGRID) [PMID 36215168]; KPNA6 (BioGRID) [PMID 36215168]; KPNB1 (BioGRID) [PMID 36215168]; KPRP (BioGRID) [PMID 36215168]; KRAS (BioGRID) [PMID 36215168]; KRI1 (BioGRID) [PMID 36215168]; KRIT1 (BioGRID) [PMID 36215168]; KRR1 (BioGRID) [PMID 36215168]; KRT1 (BioGRID) [PMID 36215168]; KRT10 (BioGRID) [PMID 36215168]; KRT14 (BioGRID) [PMID 36215168]; KRT16 (BioGRID) [PMID 36215168]; KRT17 (BioGRID) [PMID 36215168]; KRT18 (BioGRID) [PMID 36215168]; KRT19 (BioGRID) [PMID 36215168]; KRT2 (BioGRID) [PMID 36215168]; KRT4 (BioGRID) [PMID 36215168].
TRIM67 interacts with KRT5 (BioGRID) [PMID 36215168]; KRT6A (BioGRID) [PMID 36215168]; KRT6B (BioGRID) [PMID 36215168]; KRT6C (BioGRID) [PMID 36215168]; KRT73 (BioGRID) [PMID 36215168]; KRT74 (BioGRID) [PMID 36215168]; KRT78 (BioGRID) [PMID 36215168]; KRT9 (BioGRID) [PMID 36215168]; KTN1 (BioGRID) [PMID 36215168]; KYAT1 (BioGRID) [PMID 36215168]; KYAT3 (BioGRID) [PMID 36215168]; L1CAM (BioGRID) [PMID 36215168]; L2HGDH (BioGRID) [PMID 36215168]; L3HYPDH (BioGRID) [PMID 36215168]; LACTB (BioGRID) [PMID 36215168]; LACTB2 (BioGRID) [PMID 36215168]; LAMA5 (BioGRID) [PMID 36215168]; LAMB1 (BioGRID) [PMID 36215168]; LAMB2 (BioGRID) [PMID 36215168]; LAMB3 (BioGRID) [PMID 36215168]; LAMC1 (BioGRID) [PMID 36215168]; LAMP1 (BioGRID) [PMID 36215168]; LAMP2 (BioGRID) [PMID 36215168]; LAMP5 (BioGRID) [PMID 36215168]; LAMTOR1 (BioGRID) [PMID 36215168].
TRIM67 interacts with LAMTOR3 (BioGRID) [PMID 36215168]; LANCL1 (BioGRID) [PMID 36215168]; LANCL2 (BioGRID) [PMID 36215168]; LAP3 (BioGRID) [PMID 36215168]; LARP1 (BioGRID) [PMID 36215168]; LARP4 (BioGRID) [PMID 36215168]; LARP4B (BioGRID) [PMID 36215168]; LARP7 (BioGRID) [PMID 36215168]; LARS1 (BioGRID) [PMID 36215168]; LARS2 (BioGRID) [PMID 36215168]; LAS1L (BioGRID) [PMID 36215168]; LASP1 (BioGRID) [PMID 36215168]; LBR (BioGRID) [PMID 36215168]; LCLAT1 (BioGRID) [PMID 36215168]; LCMT1 (BioGRID) [PMID 36215168]; LDAH (BioGRID) [PMID 36215168]; LDHA (BioGRID) [PMID 36215168]; LDHB (BioGRID) [PMID 36215168]; LDLR (BioGRID) [PMID 36215168]; LEMD2 (BioGRID) [PMID 36215168]; LEMD3 (BioGRID) [PMID 36215168]; LEO1 (BioGRID) [PMID 36215168]; LETM1 (BioGRID) [PMID 36215168]; LGALS1 (BioGRID) [PMID 36215168]; LGALS3 (BioGRID) [PMID 36215168].
TRIM67 interacts with LGALS3BP (BioGRID) [PMID 36215168]; LGALS7 (BioGRID) [PMID 36215168]; LGALS7B (BioGRID) [PMID 36215168]; LGALSL (BioGRID) [PMID 36215168]; LGMN (BioGRID) [PMID 36215168]; LIG1 (BioGRID) [PMID 36215168]; LIG3 (BioGRID) [PMID 36215168]; LIG4 (BioGRID) [PMID 36215168]; LIMA1 (BioGRID) [PMID 36215168]; LIMD1 (BioGRID) [PMID 36215168]; LIMK1 (BioGRID) [PMID 36215168]; LIMS1 (BioGRID) [PMID 36215168]; LIMS3 (BioGRID) [PMID 36215168]; LIMS4 (BioGRID) [PMID 36215168]; LIN7C (BioGRID) [PMID 36215168]; LIPA (BioGRID) [PMID 36215168]; LLGL1 (BioGRID) [PMID 36215168]; LMAN1 (BioGRID) [PMID 36215168]; LMAN2 (BioGRID) [PMID 36215168]; LMAN2L (BioGRID) [PMID 36215168]; LMF2 (BioGRID) [PMID 36215168]; LMNA (BioGRID) [PMID 36215168]; LMNB1 (BioGRID) [PMID 36215168]; LMNB2 (BioGRID) [PMID 36215168]; LMO7 (BioGRID) [PMID 36215168].
TRIM67 interacts with LNPEP (BioGRID) [PMID 36215168]; LONP1 (BioGRID) [PMID 36215168]; LONP2 (BioGRID) [PMID 36215168]; LPCAT1 (BioGRID) [PMID 36215168]; LPCAT3 (BioGRID) [PMID 36215168]; LPCAT4 (BioGRID) [PMID 36215168]; LPGAT1 (BioGRID) [PMID 36215168]; LPIN1 (BioGRID) [PMID 36215168]; LPP (BioGRID) [PMID 36215168]; LRATD2 (BioGRID) [PMID 36215168]; LRBA (BioGRID) [PMID 36215168]; LRCH1 (BioGRID) [PMID 36215168]; LRCH2 (BioGRID) [PMID 36215168]; LRIG1 (BioGRID) [PMID 36215168]; LRP1 (BioGRID) [PMID 36215168]; LRP6 (BioGRID) [PMID 36215168]; LRP8 (BioGRID) [PMID 36215168]; LRPAP1 (BioGRID) [PMID 36215168]; LRPPRC (BioGRID) [PMID 36215168]; LRRC1 (BioGRID) [PMID 36215168]; LRRC14 (BioGRID) [PMID 36215168]; LRRC40 (BioGRID) [PMID 36215168]; LRRC41 (BioGRID) [PMID 36215168]; LRRC47 (BioGRID) [PMID 36215168]; LRRC4B (BioGRID) [PMID 36215168].
TRIM67 interacts with LRRC57 (BioGRID) [PMID 36215168]; LRRC59 (BioGRID) [PMID 36215168]; LRRC8A (BioGRID) [PMID 36215168]; LRRC9 (BioGRID) [PMID 36215168]; LRRFIP2 (BioGRID) [PMID 36215168]; LRRN4CL (BioGRID) [PMID 36215168]; LRSAM1 (BioGRID) [PMID 36215168]; LRWD1 (BioGRID) [PMID 36215168]; LSAMP (BioGRID) [PMID 36215168]; LSG1 (BioGRID) [PMID 36215168]; LSM1 (BioGRID) [PMID 36215168]; LSM12 (BioGRID) [PMID 36215168]; LSM14A (BioGRID) [PMID 36215168]; LSM14B (BioGRID) [PMID 36215168]; LSM2 (BioGRID) [PMID 36215168]; LSS (BioGRID) [PMID 36215168]; LTA4H (BioGRID) [PMID 36215168]; LTF (BioGRID) [PMID 36215168]; LTN1 (BioGRID) [PMID 36215168]; LUC7L (BioGRID) [PMID 36215168]; LUC7L2 (BioGRID) [PMID 36215168]; LUC7L3 (BioGRID) [PMID 36215168]; LUZP1 (BioGRID) [PMID 36215168]; LYAR (BioGRID) [PMID 36215168]; LYPLA1 (BioGRID) [PMID 36215168].
TRIM67 interacts with LYPLA2 (BioGRID) [PMID 36215168]; LYPLAL1 (BioGRID) [PMID 36215168]; LZTFL1 (BioGRID) [PMID 36215168]; LZTS1 (BioGRID) [PMID 36215168]; M6PR (BioGRID) [PMID 36215168]; MACF1 (BioGRID) [PMID 36215168]; MACROD1 (BioGRID) [PMID 36215168]; MACROH2A1 (BioGRID) [PMID 36215168]; MAD1L1 (BioGRID) [PMID 36215168]; MADD (BioGRID) [PMID 36215168]; MAEA (BioGRID) [PMID 36215168]; MAGEA1 (BioGRID) [PMID 36215168]; MAGEA8 (BioGRID) [PMID 36215168]; MAGEA9 (BioGRID) [PMID 36215168]; MAGEA9B (BioGRID) [PMID 36215168]; MAGEC1 (BioGRID) [PMID 36215168]; MAGEC2 (BioGRID) [PMID 36215168]; MAGED2 (BioGRID) [PMID 36215168]; MAGI1 (BioGRID) [PMID 36215168]; MAGOH (BioGRID) [PMID 36215168]; MAGOHB (BioGRID) [PMID 36215168]; MAIP1 (BioGRID) [PMID 36215168]; MAK16 (BioGRID) [PMID 36215168]; MALT1 (BioGRID) [PMID 36215168]; MAN1A1 (BioGRID) [PMID 36215168].
TRIM67 interacts with MAN1B1 (BioGRID) [PMID 36215168]; MAN2A1 (BioGRID) [PMID 36215168]; MAN2B1 (BioGRID) [PMID 36215168]; MAN2C1 (BioGRID) [PMID 36215168]; MANBA (BioGRID) [PMID 36215168]; MANF (BioGRID) [PMID 36215168]; MAOB (BioGRID) [PMID 36215168]; MAP1A (BioGRID) [PMID 36215168]; MAP1B (BioGRID) [PMID 36215168]; MAP1LC3B (BioGRID) [PMID 36215168]; MAP1LC3B2 (BioGRID) [PMID 36215168]; MAP1S (BioGRID) [PMID 36215168]; MAP2 (BioGRID) [PMID 36215168]; MAP2K1 (BioGRID) [PMID 36215168]; MAP2K2 (BioGRID) [PMID 36215168]; MAP2K3 (BioGRID) [PMID 36215168]; MAP2K4 (BioGRID) [PMID 36215168]; MAP2K7 (BioGRID) [PMID 36215168]; MAP3K1 (BioGRID) [PMID 36215168]; MAP3K20 (BioGRID) [PMID 36215168]; MAP3K4 (BioGRID) [PMID 36215168]; MAP4 (BioGRID) [PMID 36215168]; MAP4K3 (BioGRID) [PMID 36215168]; MAP4K4 (BioGRID) [PMID 36215168]; MAP4K5 (BioGRID) [PMID 36215168].
TRIM67 interacts with MAP7D1 (BioGRID) [PMID 36215168]; MAPK1 (BioGRID) [PMID 36215168]; MAPK12 (BioGRID) [PMID 36215168]; MAPK14 (BioGRID) [PMID 36215168]; MAPK3 (BioGRID) [PMID 36215168]; MAPK7 (BioGRID) [PMID 36215168]; MAPKAPK3 (BioGRID) [PMID 36215168]; MAPRE1 (BioGRID) [PMID 36215168]; MAPRE2 (BioGRID) [PMID 36215168]; MAPRE3 (BioGRID) [PMID 36215168]; MAPT (BioGRID) [PMID 36215168]; MARCKS (BioGRID) [PMID 36215168]; MARCKSL1 (BioGRID) [PMID 36215168]; MARK2 (BioGRID) [PMID 36215168]; MARK3 (BioGRID) [PMID 36215168]; MARS1 (BioGRID) [PMID 36215168]; MARS2 (BioGRID) [PMID 36215168]; MASP2 (BioGRID) [PMID 36215168]; MAT2A (BioGRID) [PMID 36215168]; MAT2B (BioGRID) [PMID 36215168]; MATR3 (BioGRID) [PMID 36215168]; MAVS (BioGRID) [PMID 36215168]; MB21D2 (BioGRID) [PMID 36215168]; MBLAC2 (BioGRID) [PMID 36215168]; MBNL1 (BioGRID) [PMID 36215168].
TRIM67 interacts with MBOAT2 (BioGRID) [PMID 36215168]; MBOAT7 (BioGRID) [PMID 36215168]; MCAM (BioGRID) [PMID 36215168]; MCAT (BioGRID) [PMID 36215168]; MCC (BioGRID) [PMID 36215168]; MCCC1 (BioGRID) [PMID 36215168]; MCCC2 (BioGRID) [PMID 36215168]; MCL1 (BioGRID) [PMID 36215168]; MCM2 (BioGRID) [PMID 36215168]; MCM3 (BioGRID) [PMID 36215168]; MCM3AP (BioGRID) [PMID 36215168]; MCM4 (BioGRID) [PMID 36215168]; MCM5 (BioGRID) [PMID 36215168]; MCM6 (BioGRID) [PMID 36215168]; MCM7 (BioGRID) [PMID 36215168]; MCMBP (BioGRID) [PMID 36215168]; MCTS1 (BioGRID) [PMID 36215168]; MCU (BioGRID) [PMID 36215168]; MDC1 (BioGRID) [PMID 36215168]; MDH1 (BioGRID) [PMID 36215168]; MDH2 (BioGRID) [PMID 36215168]; MDM2 (BioGRID) [PMID 31239268]; MDN1 (BioGRID) [PMID 36215168]; ME1 (BioGRID) [PMID 36215168]; ME2 (BioGRID) [PMID 36215168].
TRIM67 interacts with ME3 (BioGRID) [PMID 36215168]; MEAK7 (BioGRID) [PMID 36215168]; MECP2 (BioGRID) [PMID 36215168]; MECR (BioGRID) [PMID 36215168]; MED1 (BioGRID) [PMID 36215168]; MED12 (BioGRID) [PMID 36215168]; MED14 (BioGRID) [PMID 36215168]; MED15 (BioGRID) [PMID 36215168]; MED17 (BioGRID) [PMID 36215168]; MED23 (BioGRID) [PMID 36215168]; MED24 (BioGRID) [PMID 36215168]; MED4 (BioGRID) [PMID 36215168]; MELK (BioGRID) [PMID 36215168]; MEMO1 (BioGRID) [PMID 36215168]; MEPCE (BioGRID) [PMID 36215168]; MESD (BioGRID) [PMID 36215168]; MEST (BioGRID) [PMID 36215168]; MET (BioGRID) [PMID 36215168]; METAP1 (BioGRID) [PMID 36215168]; METAP2 (BioGRID) [PMID 36215168]; METTL1 (BioGRID) [PMID 36215168]; METTL13 (BioGRID) [PMID 36215168]; METTL14 (BioGRID) [PMID 36215168]; METTL16 (BioGRID) [PMID 36215168]; METTL3 (BioGRID) [PMID 36215168].
TRIM67 interacts with METTL6 (BioGRID) [PMID 36215168]; MEX3A (BioGRID) [PMID 36215168]; MEX3D (BioGRID) [PMID 36215168]; MFAP1 (BioGRID) [PMID 36215168]; MFF (BioGRID) [PMID 36215168]; MFGE8 (BioGRID) [PMID 36215168]; MFN1 (BioGRID) [PMID 36215168]; MFN2 (BioGRID) [PMID 36215168]; MFSD10 (BioGRID) [PMID 36215168]; MGAT2 (BioGRID) [PMID 36215168]; MGAT4B (BioGRID) [PMID 36215168]; MGAT5 (BioGRID) [PMID 36215168]; MGLL (BioGRID) [PMID 36215168]; MGME1 (BioGRID) [PMID 36215168]; MGRN1 (BioGRID) [PMID 36215168]; MIA2 (BioGRID) [PMID 36215168]; MIA3 (BioGRID) [PMID 36215168]; MIB1 (BioGRID) [PMID 36215168]; MICAL1 (BioGRID) [PMID 36215168]; MICAL3 (BioGRID) [PMID 36215168]; MICALL1 (BioGRID) [PMID 36215168]; MICU1 (BioGRID) [PMID 36215168]; MICU2 (BioGRID) [PMID 36215168]; MID1 (BioGRID) [PMID 36215168]; MIF (BioGRID) [PMID 36215168].
TRIM67 interacts with MINPP1 (BioGRID) [PMID 36215168]; MIOS (BioGRID) [PMID 36215168]; MIPEP (BioGRID) [PMID 36215168]; MISP (BioGRID) [PMID 36215168]; MIX23 (BioGRID) [PMID 36215168]; MKI67 (BioGRID) [PMID 36215168]; MKLN1 (BioGRID) [PMID 36215168]; MLEC (BioGRID) [PMID 36215168]; MLF2 (BioGRID) [PMID 36215168]; MLH1 (BioGRID) [PMID 36215168]; MLLT1 (BioGRID) [PMID 36215168]; MLST8 (BioGRID) [PMID 36215168]; MMAA (BioGRID) [PMID 36215168]; MMAB (BioGRID) [PMID 36215168]; MME (BioGRID) [PMID 36215168]; MMGT1 (BioGRID) [PMID 36215168]; MMP14 (BioGRID) [PMID 36215168]; MMS19 (BioGRID) [PMID 36215168]; MMUT (BioGRID) [PMID 36215168]; MNAT1 (BioGRID) [PMID 36215168]; MOB1A (BioGRID) [PMID 36215168]; MOB1B (BioGRID) [PMID 36215168]; MOB4 (BioGRID) [PMID 36215168]; MOCS2 (BioGRID) [PMID 36215168]; MOCS3 (BioGRID) [PMID 36215168].
TRIM67 interacts with MOGS (BioGRID) [PMID 36215168]; MON2 (BioGRID) [PMID 36215168]; MORC2 (BioGRID) [PMID 36215168]; MORC3 (BioGRID) [PMID 36215168]; MORF4L1 (BioGRID) [PMID 36215168]; MOSPD2 (BioGRID) [PMID 36215168]; MOV10 (BioGRID) [PMID 36215168]; MPC2 (BioGRID) [PMID 36215168]; MPDU1 (BioGRID) [PMID 36215168]; MPDZ (BioGRID) [PMID 36215168]; MPG (BioGRID) [PMID 36215168]; MPHOSPH10 (BioGRID) [PMID 36215168]; MPHOSPH8 (BioGRID) [PMID 36215168]; MPI (BioGRID) [PMID 36215168]; MPP2 (BioGRID) [PMID 36215168]; MPP7 (BioGRID) [PMID 36215168]; MPRIP (BioGRID) [PMID 36215168]; MPST (BioGRID) [PMID 36215168]; MRC2 (BioGRID) [PMID 36215168]; MRE11 (BioGRID) [PMID 36215168]; MRGPRF (BioGRID) [PMID 36215168]; MRI1 (BioGRID) [PMID 36215168]; MRM1 (BioGRID) [PMID 36215168]; MRM3 (BioGRID) [PMID 36215168]; MRPL1 (BioGRID) [PMID 36215168].
TRIM67 interacts with MRPL10 (BioGRID) [PMID 36215168]; MRPL11 (BioGRID) [PMID 36215168]; MRPL13 (BioGRID) [PMID 36215168]; MRPL14 (BioGRID) [PMID 36215168]; MRPL15 (BioGRID) [PMID 36215168]; MRPL16 (BioGRID) [PMID 36215168]; MRPL17 (BioGRID) [PMID 36215168]; MRPL18 (BioGRID) [PMID 36215168]; MRPL19 (BioGRID) [PMID 36215168]; MRPL2 (BioGRID) [PMID 36215168]; MRPL21 (BioGRID) [PMID 36215168]; MRPL22 (BioGRID) [PMID 36215168]; MRPL23 (BioGRID) [PMID 36215168]; MRPL24 (BioGRID) [PMID 36215168]; MRPL28 (BioGRID) [PMID 36215168]; MRPL3 (BioGRID) [PMID 36215168]; MRPL37 (BioGRID) [PMID 36215168]; MRPL38 (BioGRID) [PMID 36215168]; MRPL39 (BioGRID) [PMID 36215168]; MRPL4 (BioGRID) [PMID 36215168]; MRPL43 (BioGRID) [PMID 36215168]; MRPL44 (BioGRID) [PMID 36215168]; MRPL45 (BioGRID) [PMID 36215168]; MRPL47 (BioGRID) [PMID 36215168]; MRPL48 (BioGRID) [PMID 36215168].
TRIM67 interacts with MRPL49 (BioGRID) [PMID 36215168]; MRPL53 (BioGRID) [PMID 36215168]; MRPL58 (BioGRID) [PMID 36215168]; MRPL9 (BioGRID) [PMID 36215168]; MRPS11 (BioGRID) [PMID 36215168]; MRPS12 (BioGRID) [PMID 36215168]; MRPS16 (BioGRID) [PMID 36215168]; MRPS17 (BioGRID) [PMID 36215168]; MRPS18A (BioGRID) [PMID 36215168]; MRPS18B (BioGRID) [PMID 36215168]; MRPS2 (BioGRID) [PMID 36215168]; MRPS22 (BioGRID) [PMID 36215168]; MRPS23 (BioGRID) [PMID 36215168]; MRPS25 (BioGRID) [PMID 36215168]; MRPS26 (BioGRID) [PMID 36215168]; MRPS27 (BioGRID) [PMID 36215168]; MRPS28 (BioGRID) [PMID 36215168]; MRPS30 (BioGRID) [PMID 36215168]; MRPS31 (BioGRID) [PMID 36215168]; MRPS34 (BioGRID) [PMID 36215168]; MRPS35 (BioGRID) [PMID 36215168]; MRPS5 (BioGRID) [PMID 36215168]; MRPS7 (BioGRID) [PMID 36215168]; MRPS9 (BioGRID) [PMID 36215168]; MRRF (BioGRID) [PMID 36215168].
TRIM67 interacts with MRTFB (BioGRID) [PMID 36215168]; MRTO4 (BioGRID) [PMID 36215168]; MSH2 (BioGRID) [PMID 36215168]; MSH3 (BioGRID) [PMID 36215168]; MSH6 (BioGRID) [PMID 36215168]; MSI1 (BioGRID) [PMID 36215168]; MSI2 (BioGRID) [PMID 36215168]; MSMO1 (BioGRID) [PMID 36215168]; MSN (BioGRID) [PMID 36215168]; MSRA (BioGRID) [PMID 36215168]; MSTO1 (BioGRID) [PMID 36215168]; MT-CO2 (BioGRID) [PMID 36215168]; MT-ND4 (BioGRID) [PMID 36215168]; MTA1 (BioGRID) [PMID 36215168]; MTA2 (BioGRID) [PMID 36215168]; MTAP (BioGRID) [PMID 36215168]; MTCH1 (BioGRID) [PMID 36215168]; MTCH2 (BioGRID) [PMID 36215168]; MTCL2 (BioGRID) [PMID 36215168]; MTCL3 (BioGRID) [PMID 36215168]; MTDH (BioGRID) [PMID 36215168]; MTERF3 (BioGRID) [PMID 36215168]; MTFR1L (BioGRID) [PMID 36215168]; MTHFD1 (BioGRID) [PMID 36215168]; MTHFD1L (BioGRID) [PMID 36215168].